hyperlipoproteinemia, type 1D
Homo sapiens, GenCC gene-disease validity submissions

Identifier: MONDO:0014412

Genes (1):
- GPIHBP1 (glycosylphosphatidylinositol anchored high density lipoprotein binding protein 1): moderate (autosomal recessive, Ambry Genetics); strong (autosomal recessive, Genomics England PanelApp); strong (autosomal recessive, Labcorp Genetics (formerly Invitae)) PMID:17403372 PMID:20026666; supportive (autosomal recessive, Orphanet) PMID:25732519 PMID:29980054; 1 more
